Organism: Gallus gallus
Source: Gene Ontology annotations
Aspect: biological process
Evidence codes: IEA electronic annotation

Genes annotated directly (3):
- CHRM5 (cholinergic receptor muscarinic 5): involved in, IEA
- HRH2 (histamine receptor H2): involved in, IEA
- KCNQ1 (potassium voltage-gated channel subfamily Q member 1): involved in, IEA

GO term: gastric acid secretion
The regulated release of gastric acid (hydrochloric acid) by parietal or oxyntic cells during digestion.
Identifier: GO:0001696
Parent terms: is a digestive system process; is a acid secretion
Child terms with annotated genes: gastrin-induced gastric acid secretion (1)
